Gelatinous ascites
Homo sapiens, Enrichr library Rare Diseases AutoRIF Gene Lists

Set type: genes associated with a disease
Resource: https://amp.pharm.mssm.edu/geneshot/

Genes (136):
- ACE (angiotensin I converting enzyme)
- ADAMTS8 (ADAM metallopeptidase with thrombospondin type 1 motif 8)
- ADM (adrenomedullin)
- AFP (alpha fetoprotein)
- AGA (aspartylglucosaminidase)
- AKT1 (AKT serine/threonine kinase 1)
- ALK (ALK receptor tyrosine kinase)
- AMN (amnion associated transmembrane protein)
- AMT (aminomethyltransferase)
- APC (APC regulator of Wnt signaling pathway)
- ARC (activity regulated cytoskeleton associated protein)
- ARHGAP24 (Rho GTPase activating protein 24)
- ASL (argininosuccinate lyase)
- ATM (ATM serine/threonine kinase)
- BAD (BCL2 associated agonist of cell death)
- BRAF (B-Raf proto-oncogene, serine/threonine kinase)
- C2 (complement C2)
- CA2 (carbonic anhydrase 2)
- CCL2 (C-C motif chemokine ligand 2)
- CCL3 (C-C motif chemokine ligand 3)
- CCR1 (C-C motif chemokine receptor 1)
- CCS (copper chaperone for superoxide dismutase)
- CD34 (CD34 molecule)
- CD44 (CD44 molecule (IN blood group))
- CD68 (CD68 molecule)
- CD99 (CD99 molecule (Xg blood group))
- CDX2 (caudal type homeobox 2)
- CEACAM5 (CEA cell adhesion molecule 5)
- CHIA (chitinase acidic)
- CISH (cytokine inducible SH2 containing protein)
- CPM (carboxypeptidase M)
- CRP (C-reactive protein)
- CTNNB1 (catenin beta 1)
- CXCL10 (C-X-C motif chemokine ligand 10)
- CXCL8 (C-X-C motif chemokine ligand 8)
- DMD (dystrophin)
- DSC3 (desmocollin 3)
- EGFR (epidermal growth factor receptor)
- ENAM (enamelin)
- EPCAM (epithelial cell adhesion molecule)
- EPHX4 (epoxide hydrolase 4)
- ERBB2 (erb-b2 receptor tyrosine kinase 2)
- ERCC1 (ERCC excision repair 1, endonuclease non-catalytic subunit)
- FAT4 (FAT atypical cadherin 4)
- FBXW7 (F-box and WD repeat domain containing 7)
- FES (FES proto-oncogene, tyrosine kinase)
- FGFR2 (fibroblast growth factor receptor 2)
- FGFR3 (fibroblast growth factor receptor 3)
- FUT3 (fucosyltransferase 3 (Lewis blood group))
- GAN (gigaxonin)
- GEM (GTP binding protein overexpressed in skeletal muscle)
- GNAS (GNAS complex locus)
- GRP (gastrin releasing peptide)
- HAL (histidine ammonia-lyase)
- HIF1A (hypoxia inducible factor 1 subunit alpha)
- HP (haptoglobin)
- HTR5A (5-hydroxytryptamine receptor 5A)
- ICAM1 (intercellular adhesion molecule 1)
- IDH1 (isocitrate dehydrogenase (NADP(+)) 1)
- IL10 (interleukin 10)
- JAK3 (Janus kinase 3)
- KIT (KIT proto-oncogene, receptor tyrosine kinase)
- KRAS (KRas proto-oncogene, GTPase)
- KRT20 (keratin 20)
- KRT5 (keratin 5)
- KRT7 (keratin 7)
- KY (kyphoscoliosis peptidase)
- LARS1 (leucyl-tRNA synthetase 1)
- LGMN (legumain)
- LIMS1 (LIM zinc finger domain containing 1)
- MAL (mal, T cell differentiation protein (MAL blood group))
- MALL (mal, T cell differentiation protein like)
- MARCO (macrophage receptor with collagenous structure)
- MARS1 (methionyl-tRNA synthetase 1)
- MCL1 (MCL1 apoptosis regulator, BCL2 family member)
- MGMT (O-6-methylguanine-DNA methyltransferase)
- MIP (major intrinsic protein of lens fiber)
- MKI67 (marker of proliferation Ki-67)
- MLH1 (mutL homolog 1)
- MS4A12 (membrane spanning 4-domains A12)
- MSH2 (mutS homolog 2)
- MSH6 (mutS homolog 6)
- MSN (moesin)
- MTOR (mechanistic target of rapamycin kinase)
- MUC1 (mucin 1, cell surface associated)
- MUC16 (mucin 16, cell surface associated)
- MUC2 (mucin 2, oligomeric mucus/gel-forming)
- MUC4 (mucin 4, cell surface associated)
- MUC5AC (mucin 5AC, oligomeric mucus/gel-forming)
- MUC5B (mucin 5B, oligomeric mucus/gel-forming)
- MUC6 (mucin 6, oligomeric mucus/gel-forming (gene/pseudogene))
- MYC (MYC proto-oncogene, bHLH transcription factor)
- NFKBIA (NFKB inhibitor alpha)
- NODAL (nodal growth differentiation factor)
- NRAS (NRAS proto-oncogene, GTPase)
- OSCAR (osteoclast associated Ig-like receptor)
- PAX8 (paired box 8)
- PDGFRA (platelet derived growth factor receptor alpha)
- PGP (phosphoglycolate phosphatase)
- PGR (progesterone receptor)
- PIK3CA (phosphatidylinositol-4,5-bisphosphate 3-kinase catalytic subunit alpha)
- PMP2 (peripheral myelin protein 2)
- PMS2 (PMS1 homolog 2, mismatch repair system component)
- POLE (DNA polymerase epsilon, catalytic subunit)
- POLL (DNA polymerase lambda)
- PSD (pleckstrin and Sec7 domain containing)
- PTEN (phosphatase and tensin homolog)
- PTGS2 (prostaglandin-endoperoxide synthase 2)
- PTS (6-pyruvoyltetrahydropterin synthase)
- RASA3 (RAS p21 protein activator 3)
- RB1 (RB transcriptional corepressor 1)
- REG4 (regenerating family member 4)
- RHO (rhodopsin)
- RNF43 (ring finger protein 43)
- RRM1 (ribonucleotide reductase catalytic subunit M1)
- S100A4 (S100 calcium binding protein A4)
- SACS (sacsin molecular chaperone)
- SATB2 (SATB homeobox 2)
- SLC16A4 (solute carrier family 16 member 4)
- SMAD2 (SMAD family member 2)
- SMAD4 (SMAD family member 4)
- SPARC (secreted protein acidic and cysteine rich)
- SRC (SRC proto-oncogene, non-receptor tyrosine kinase)
- SRL (sarcalumenin)
- STAT3 (signal transducer and activator of transcription 3)
- STK11 (serine/threonine kinase 11)
- STRADA (STE20 related adaptor alpha)
- TLE3 (TLE family member 3, transcriptional corepressor)
- TMIGD1 (transmembrane and immunoglobulin domain containing 1)
- TNF (tumor necrosis factor)
- TOP2A (DNA topoisomerase II alpha)
- TP53 (tumor protein p53)
- VHL (von Hippel-Lindau tumor suppressor)
- VWF (von Willebrand factor)
- ZBTB38 (zinc finger and BTB domain containing 38)
- ZNF703 (zinc finger protein 703)
